Proteins Involved in Vascular Dementia
Homo sapiens, Enrichr library Elsevier Pathway Collection

Set type: genes taking part in a curated pathway
Resource: http://www.transgene.ru/disease-pathways/

Genes (16):
- ACHE (acetylcholinesterase (Yt blood group))
- AGTR2 (angiotensin II receptor type 2)
- BDNF (brain derived neurotrophic factor)
- CALCRL (calcitonin receptor like receptor)
- F2 (coagulation factor II, thrombin)
- HGF (hepatocyte growth factor)
- HIF1A (hypoxia inducible factor 1 subunit alpha)
- IGF1 (insulin like growth factor 1)
- IL6 (interleukin 6)
- KLK6 (kallikrein related peptidase 6)
- NGF (nerve growth factor)
- NOX1 (NADPH oxidase 1)
- RAMP2 (receptor activity modifying protein 2)
- SLC6A2 (solute carrier family 6 member 2)
- TNF (tumor necrosis factor)
- VEGFA (vascular endothelial growth factor A)
